Disease: neurodevelopmental disorder with microcephaly, absent speech, and hypotonia
Species: Mus musculus
Database: Alliance of Genome Resources disease annotations
Description: An autosomal recessive intellectual developmental disorder that is characterized by global developmental delay, hypotonia with virtually no motor skill acquisition, and profoundly impaired intellectual development with absent speech and that has material basis in homozygous or compound heterozygous mutation in the FLVCR1 gene on chromosome 1q32.
Identifier: DOID:0051030
Synonyms: NEDMISH
Parent terms: is a autosomal recessive intellectual developmental disorder; is a microcephaly; is a Muscle Hypotonia; is a speech disorder
Evidence codes: IEA electronic annotation

Associated genes (1):
- Flvcr1 (feline leukemia virus subgroup C cellular receptor 1): implicated via orthology, IEA based on FLVCR1 (Hsa)
